sphingosine kinase activity
Danio rerio, Gene Ontology annotations

Catalysis of the reaction: a sphingoid base + ATP = a sphingoid 1-phosphate + ADP + H+.

Identifier: GO:0008481
Parent terms: is a lipid kinase activity; is a phosphotransferase activity, alcohol group as acceptor
Aspect: molecular function
Evidence codes: IEA electronic annotation

Genes annotated directly (2):
- sphk1 (sphingosine kinase 1): enables, IEA
- sphk2 (sphingosine kinase 2): enables, IEA
